# ANAPC13

Organism: Homo sapiens
Source: miEAA, miRTarBase mature

microRNAs (18):
- hsa-miR-15a-5p
- hsa-miR-15b-5p
- hsa-miR-16-5p
- hsa-miR-195-5p
- hsa-miR-26b-5p
- hsa-miR-3173-3p
- hsa-miR-3180-5p
- hsa-miR-324-5p
- hsa-miR-338-3p
- hsa-miR-424-5p
- hsa-miR-4428
- hsa-miR-4530
- hsa-miR-4773
- hsa-miR-497-5p
- hsa-miR-6512-3p
- hsa-miR-6720-5p
- hsa-miR-6838-5p
- hsa-miR-6891-5p
